Organism: Homo sapiens
Source: Gene Ontology annotations
Aspect: biological process
Evidence codes: IEA electronic annotation; ISS sequence or structural similarity

Genes annotated directly (1):
- CCR6 (C-C motif chemokine receptor 6): involved in, ISS; IEA

GO term: isotype switching to IgA isotypes
The switching of activated B cells from IgM biosynthesis to biosynthesis of an IgA isotype, accomplished through a recombination process involving an intrachromosomal deletion between switch regions that reside 5' of the IgM and one of the IgA constant region gene segments in the immunoglobulin heavy chain locus.
Identifier: GO:0048290
Synonyms: class switching to IgA isotypes; isotype switch recombination to IgA isotypes
Parent terms: is a isotype switching
